spermine transport
Sus scrofa, Gene Ontology annotations

The directed movement of spermine, N,N-bis(3-aminopropyl)-1,4-diaminobutane, a polyamine formed by the transfer of a propylamine group from decarboxylated S-adenosylmethionine to spermidine, into, out of or within a cell, or between cells, by means of some agent such as a transporter or pore.

Identifier: GO:0000296
Parent terms: is a polyamine transport
Child terms with annotated genes: spermine transmembrane transport (1)
Aspect: biological process
Evidence codes: IEA electronic annotation

Genes annotated directly (1):
- SLC18B1 (solute carrier family 18 member B1): involved in, IEA

Further genes annotated to more specific terms (1):
- ATP13A2 (ATPase cation transporting 13A2)
